# CA3

Organism: Caenorhabditis elegans
Source: Alliance of Genome Resources curated wild-type expression

Male specific cell, not reconstructed

Genes expressed here (3):
- ida-1 (Receptor-type tyrosine-protein phosphatase-like ida-1): (Nematoda Life Stage, in situ reporter) PMID:11086294
- cho-1 (High-affinity choline transporter 1): (Nematoda Life Stage, in situ reporter) PMID:26705699
- unc-17 (Vesicular acetylcholine transporter unc-17): (Nematoda Life Stage, in situ reporter) PMID:26705699

Identifier: WBbt:0003807
Parent terms: is a serotonergic neuron; is a CA neuron
